Organism: Mus musculus
Source: Enrichr library MGI Mammalian Phenotype Level 4 2024
Set type: genes associated with a phenotype
Resource: http://www.informatics.jax.org/

Genes (13):
Mecp2 Dnm1l Htr2c Lif Mboat7 Scn8a Opa3 Selp Hfe Ptpn2 Rb1 MIR199A2 Sele

Gene set: Abnormal Pilomotor Reflex MP:0001492
